Organism: Xenopus laevis
Source: Alliance of Genome Resources disease annotations
Evidence codes: IEA electronic annotation

Associated genes (1):
- cngb3.L (cyclic nucleotide gated channel beta 3 L homeolog): implicated via orthology, IEA based on CNGB3 (Hsa)

Disease: achromatopsia 3
An achromatopsia that has material basis in homozygous or compound heterozygous mutation in the CNGB3 gene on chromosome 8q2.
Identifier: DOID:0110008
Synonyms: ACHM1; ACHM 3; ACHM3; Achromatopsia (cone degeneration, hemeralopia); Achromatopsia with myopia; CNGB3-RELATED DISORDER
Parent terms: is a autosomal recessive disease; is a achromatopsia
